Term: ICD10:I712
Species: Homo sapiens
Database: DISEASES (Jensen lab), knowledge channel; confidence from 1 to 5

Genes annotated directly: confidence 5, MedlinePlus (8):
SMAD3, FBN1, PRKG1, TGFBR2, TGFBR1, ACTA2, MYLK, MYH11
